GO term: regulation of natural killer cell cytokine production
Species: Gallus gallus
Database: Gene Ontology annotations
Description: Any process that modulates the frequency, rate, or extent of natural killer cell cytokine production.
Identifier: GO:0002727
Synonyms: regulation of NK cell cytokine production
Parent terms: is a regulation of natural killer cell mediated immunity; is a regulation of cytokine production involved in immune response
Regulates: regulates natural killer cell cytokine production
Child terms with annotated genes: positive regulation of natural killer cell cytokine production (2)
Aspect: biological process
Evidence codes: IEA electronic annotation

Genes annotated directly (1):
- CALHM6 (calcium homeostasis modulator family member 6): involved in, IEA

Further genes annotated to more specific terms (2):
- CLNK (cytokine dependent hematopoietic cell linker)
- CD226 (CD226 molecule)
